# LONGEVITY (100 YEARS AND OLDER)

Organism: Homo sapiens
Source: Enrichr library GWAS Catalog 2025
Set type: genes mapped to variants associated with a trait
Resource: https://www.ebi.ac.uk/gwas

Genes (9):
- APOE (apolipoprotein E)
- CCNC (cyclin C)
- FBXO15 (F-box protein 15)
- ALDH1B1 (aldehyde dehydrogenase 1 family member B1)
- APBA2 (amyloid beta precursor protein binding family A member 2)
- MYO5B (myosin VB)
- SHB (SH2 domain containing adaptor protein B)
- LRRC3B (leucine rich repeat containing 3B)
- PRDM13 (PR/SET domain 13)
